Disease: congenital bile acid synthesis defect 3
Species: Xenopus tropicalis
Database: Alliance of Genome Resources disease annotations
Description: A congenital bile acid synthesis defect characterized by intrahepatic cholestasis, malabsorption of fat and fat-soluble vitamins, and increased serum bilirubin that has material basis in homozygous mutation in the CYP7B1 gene on chromosome 8q12.
Identifier: DOID:0111070
Synonyms: CBAS3; Congenital Bile Acid Synthesis Defect Type 3 (CBAS3); oxysterol 7-alpha-hydroxylase deficiency
Parent terms: is a congenital bile acid synthesis defect
Evidence codes: IEA electronic annotation

Associated genes (1):
- cyp7b1 (cytochrome P450 family 7 subfamily B member 1): implicated via orthology, IEA based on CYP7B1 (Hsa)
